# pulmonary artery stenosis

Organism: Mus musculus
Source: Mouse Genome Informatics, Mammalian Phenotype annotations of single-gene genotypes

abnormal narrowing or constriction of the pulmonary artery

Genes whose perturbation gives this phenotype (9):
- Rxra (retinoid X receptor alpha): Rxra<tm1Rev>/Rxra<+> PMID:8823298
- Hey2 (hairy/enhancer-of-split related with YRPW motif 2): Hey2<tm1Uts>/Hey2<tm1Uts> PMID:12372254
- b2b370Clo: b2b370Clo/b2b370Clo
- Cntrl (centriolin): Cntrl<b2b1468.1Clo>/Cntrl<b2b1468.1Clo>; b2b1468Clo/b2b1468Clo
- b2b191Clo: b2b191Clo/b2b191Clo
- b2b942Clo: b2b942Clo/b2b942Clo
- Map2k1 (mitogen-activated protein kinase kinase 1): Map2k1<tm2.1Chrn>/Map2k1<+> PMID:29590634; Map2k1<tm2.1Chrn>/Map2k1<tm2.1Chrn> PMID:29590634; Map2k1<tm2.1Chrn>/Map2k1<tm1.1Chrn> PMID:29590634
- Cited2 (Cbp/p300-interacting transactivator, with Glu/Asp-rich carboxy-terminal domain, 2): Cited2<tm1Ycy>/Cited2<tm1Ycy> PMID:12149478
- Lox (lysyl oxidase): Lox<b2b370.2Clo>/Lox<b2b370.2Clo>

Identifier: MP:0010457
Synonyms: pulmonary arterial stenosis
Parent terms: is a abnormal pulmonary artery morphology; is a artery stenosis
